Set: PMC5915337 F4
Species: Homo sapiens
Database: Enrichr library PFOCR Pathways 2023
Study: PMC5915337
Set type: genes read from a pathway figure of a published paper
Resource: https://pfocr.wikipathways.org/

Genes (23):
- AR (androgen receptor)
- CDH1 (cadherin 1)
- CDH2 (cadherin 2)
- CDK1 (cyclin dependent kinase 1)
- CDK4 (cyclin dependent kinase 4)
- EEF2K (eukaryotic elongation factor 2 kinase)
- EIF4E (eukaryotic translation initiation factor 4E)
- IGFBP2 (insulin like growth factor binding protein 2)
- INPP4B (inositol polyphosphate-4-phosphatase type II B)
- IRS1 (insulin receptor substrate 1)
- KRAS (KRas proto-oncogene, GTPase)
- MSH6 (mutS homolog 6)
- MTOR (mechanistic target of rapamycin kinase)
- NOTCH1 (notch receptor 1)
- PCNA (proliferating cell nuclear antigen)
- PTEN (phosphatase and tensin homolog)
- RAD51 (RAD51 recombinase)
- SMAD4 (SMAD family member 4)
- SRC (SRC proto-oncogene, non-receptor tyrosine kinase)
- STAT5A (signal transducer and activator of transcription 5A)
- TIGAR (TP53 induced glycolysis regulatory phosphatase)
- TSC1 (TSC complex subunit 1)
- TSC2 (TSC complex subunit 2)
